PAPAVERINE HYDROCHLORIDE
Homo sapiens, DSigDB

Evidence: PubChem bioassay activity

Targets (20):
- S1PR3 (sphingosine-1-phosphate receptor 3)
- USP1 (ubiquitin specific peptidase 1): Potency 50.1187 uM
- DRD1 (dopamine receptor D1)
- PSIP1 (PC4 and SRSF1 interacting protein 1)
- GAPDH (glyceraldehyde-3-phosphate dehydrogenase)
- PADI4 (peptidyl arginine deiminase 4)
- NPY1R (neuropeptide Y receptor Y1)
- TDP1 (tyrosyl-DNA phosphodiesterase 1): Potency 5.0807 uM; Potency 5.8048 uM; Potency 8.1995 uM
- NR2F2 (nuclear receptor subfamily 2 group F member 2)
- ESR1 (estrogen receptor 1): ER Potency (uM) 4.18792 uM; Potency 5.0738 uM
- CYP3A4 (cytochrome P450 family 3 subfamily A member 4): Potency 1.2589 uM; Potency 2.5119 uM
- NPY2R (neuropeptide Y receptor Y2)
- CASP6 (caspase 6): AC50_uM 22.03 uM
- ABCB1 (ATP binding cassette subfamily B member 1)
- SENP6 (SUMO specific peptidase 6)
- NFE2L2 (NFE2 like bZIP transcription factor 2): Ratio Potency (uM) 3.75751 uM; Potency 14.581 uM
- HPGD (15-hydroxyprostaglandin dehydrogenase): Potency 14.1254 uM
- AR (androgen receptor): Potency 9.0226 uM
- SENP8 (SUMO peptidase family member, NEDD8 specific)
- SLC5A7 (solute carrier family 5 member 7)
